GO term: intermembrane phospholipid transfer
Species: Pseudomonas aeruginosa PAO1
Database: Gene Ontology annotations
Description: The transport of phospholipids between membranes in which a phospholipid molecule is transported through an aqueous phase from the outer leaflet of a donor membrane to the outer leaflet of an acceptor membrane.
Identifier: GO:0120010
Parent terms: is a phospholipid transport; is a intermembrane lipid transfer
Aspect: biological process
Evidence codes: IBA biological aspect of ancestor

Genes annotated directly: involved in, IBA (4):
PA2800, PA3239, PA4454, PA4456
